Organism: Danio rerio
Source: ZFIN single-gene phenotypes, by affected structure or process
Aspect: zebrafish anatomy

Genes whose perturbation gives this phenotype (2):
- edn1 (endothelin 1): (decreased amount) WT + MO1-edn1 ZDB-PUB-030304-18
- tmc2b (transmembrane channel-like 2b): (detection of mechanical stimulus involved in sensory perception of sound decreased occurrence) tmc2b<cwr8/cwr8> ZDB-PUB-171223-3

Phenotype: otic lateral line neuromast
Neuromast that is part of the otic lateral line. (Also see Anatomical Atlas entry for lateral line by T. Whitfield.)
Identifier: ZFA:0000136
Synonyms: neuromast otic; neuromasts otic
Parent terms: is a neuromast; part of otic lateral line
